Compound: Methylhistamine-4
Species: Homo sapiens
Database: Probes & Drugs

Targets (5):
- HRH2 (histamine receptor H2): cellular pActivity 5.5
- HRH1 (histamine receptor H1): cellular pActivity 4.8
- HRH3 (histamine receptor H3): cellular pActivity 5.06
- FBXO3 (F-box protein 3): biochemical pActivity 4.7
- HRH4 (histamine receptor H4): agonist; biochemical pActivity 7.75; cellular pActivity 7.35
